Organism: Mus musculus
Source: Enrichr library MGI Mammalian Phenotype Level 4 2024
Set type: genes associated with a phenotype
Resource: http://www.informatics.jax.org/

Genes (67):
- Adipoq (adiponectin, C1Q and collagen domain containing)
- Adra1b (adrenergic receptor, alpha 1b)
- Akr1b10 (aldo-keto reductase family 1, member B10)
- Alkbh7 (alkB homolog 7)
- Ank2 (ankyrin 2, brain)
- Atp5if1 (ATP synthase inhibitory factor subunit 1)
- Bco1 (beta-carotene oxygenase 1)
- Becn2 (beclin 2)
- C1ql4 (complement component 1, q subcomponent-like 4)
- Cartpt (CART prepropeptide)
- Cbl (Cbl proto-oncogene)
- Ccar2 (cell cycle activator and apoptosis regulator 2)
- CCL13
- Clock (clock circadian regulator)
- Ctf1 (cardiotrophin 1)
- Cyp4x1 (cytochrome P450, family 4, subfamily x, polypeptide 1)
- Ddit3 (DNA-damage inducible transcript 3)
- Dip2a (disco interacting protein 2 homolog A)
- Fabp2 (fatty acid binding protein 2, intestinal)
- Ffar4 (free fatty acid receptor 4)
- Fndc5 (fibronectin type III domain containing 5)
- Foxo1 (forkhead box O1)
- Fto (FTO alpha-ketoglutarate dependent dioxygenase)
- Gpr26 (G protein-coupled receptor 26)
- Htr2c (5-hydroxytryptamine (serotonin) receptor 2C)
- Igf2bp2 (insulin-like growth factor 2 mRNA binding protein 2)
- Kdm3a (lysine (K)-specific demethylase 3A)
- Lcn2 (lipocalin 2)
- Lep (leptin)
- Lepr (leptin receptor)
- Letmd1 (LETM1 domain containing 1)
- Lta (lymphotoxin A)
- Mc3r (melanocortin 3 receptor)
- Mc4r (melanocortin 4 receptor)
- Mir10b (microRNA 10b)
- Mmp19 (matrix metallopeptidase 19)
- Ncor2 (nuclear receptor co-repressor 2)
- Nlrp3 (NLR family, pyrin domain containing 3)
- Npffr2 (neuropeptide FF receptor 2)
- Npy5r (neuropeptide Y receptor Y5)
- Npy6r (neuropeptide Y receptor Y6)
- Oma1 (OMA1 zinc metallopeptidase)
- Osmr (oncostatin M receptor)
- Pcsk1 (proprotein convertase subtilisin/kexin type 1)
- Pik3c2g (phosphatidylinositol-4-phosphate 3-kinase catalytic subunit type 2 gamma)
- Pnliprp1 (pancreatic lipase related protein 1)
- Pomc (pro-opiomelanocortin-alpha)
- Pon3 (paraoxonase 3)
- Ppara (peroxisome proliferator activated receptor alpha)
- Prdx5 (peroxiredoxin 5)
- Prkab2 (protein kinase, AMP-activated, beta 2 non-catalytic subunit)
- Ptgs2 (prostaglandin-endoperoxide synthase 2)
- Rapgef3 (Rap guanine nucleotide exchange factor (GEF) 3)
- Scg3 (secretogranin III)
- SERPINA3
- Sim1 (single-minded family bHLH transcription factor 1)
- Sirt3 (sirtuin 3)
- Slc30a8 (solute carrier family 30 (zinc transporter), member 8)
- Sln (sarcolipin)
- Snap25 (synaptosomal-associated protein 25)
- THUMPD3-AS1
- Tlr5 (toll-like receptor 5)
- Tmem18 (transmembrane protein 18)
- Tnf (tumor necrosis factor)
- Trp53inp1 (transformation related protein 53 inducible nuclear protein 1)
- Vcp (valosin containing protein)
- Wdr13 (WD repeat domain 13)

Gene list: Increased Susceptibility To Diet-Induced Obesity MP:0005658
